# Temsirolimus-Down Sars-Cov-2-S3-3

Organism: Homo sapiens
Source: Enrichr library Enrichr Users Contributed Lists 2020
Set type: gene lists contributed by users
Resource: https://maayanlab.cloud/Enrichr

Up-regulated or higher (55):
- ASS1 (argininosuccinate synthase 1)
- B2M (beta-2-microglobulin)
- BST2 (bone marrow stromal cell antigen 2)
- CCL5 (C-C motif chemokine ligand 5)
- CDCP1 (CUB domain containing protein 1)
- CFB (complement factor B)
- CFH (complement factor H)
- CTSS (cathepsin S)
- CYB5A (cytochrome b5 type A)
- DDX60 (DExD/H-box helicase 60)
- DTX3L (deltex E3 ubiquitin ligase 3L)
- ERAP1 (endoplasmic reticulum aminopeptidase 1)
- FGA (fibrinogen alpha chain)
- FGB (fibrinogen beta chain)
- FGG (fibrinogen gamma chain)
- FLRT3 (fibronectin leucine rich transmembrane protein 3)
- FN1 (fibronectin 1)
- GBP1 (guanylate binding protein 1)
- GBP2 (guanylate binding protein 2)
- GBP3 (guanylate binding protein 3)
- HERC6 (HECT and RLD domain containing E3 ubiquitin protein ligase family member 6)
- ICAM1 (intercellular adhesion molecule 1)
- IFI35 (interferon induced protein 35)
- IFI44 (interferon induced protein 44)
- IFI44L (interferon induced protein 44 like)
- IFIH1 (interferon induced with helicase C domain 1)
- IFIT1 (interferon induced protein with tetratricopeptide repeats 1)
- IFIT1B (interferon induced protein with tetratricopeptide repeats 1B)
- IFIT2 (interferon induced protein with tetratricopeptide repeats 2)
- IFIT3 (interferon induced protein with tetratricopeptide repeats 3)
- IFITM2 (interferon induced transmembrane protein 2)
- IFITM3 (interferon induced transmembrane protein 3)
- IGFBP1 (insulin like growth factor binding protein 1)
- IRF7 (interferon regulatory factor 7)
- ISG15 (ISG15 ubiquitin like modifier)
- KLF10 (KLF transcription factor 10)
- LAMP3 (lysosome associated membrane protein 3)
- MAP4K3 (mitogen-activated protein kinase kinase kinase kinase 3)
- NMI (N-myc and STAT interactor)
- OASL (2'-5'-oligoadenylate synthetase like)
- PLSCR1 (phospholipid scramblase 1)
- PML (PML nuclear body scaffold)
- RHOB (ras homolog family member B)
- SAMD9L (sterile alpha motif domain containing 9 like)
- SAMHD1 (SAM and HD domain containing deoxynucleoside triphosphate triphosphohydrolase 1)
- SHOX2 (SHOX homeobox 2)
- SMIM3 (small integral membrane protein 3)
- SMS (spermine synthase)
- SP110 (SP110 nuclear body protein)
- TRANK1 (tetratricopeptide repeat and ankyrin repeat containing 1)
- TRIB1 (tribbles pseudokinase 1)
- USP18 (ubiquitin specific peptidase 18)
- USP41P (ubiquitin specific peptidase 41, pseudogene)
- USP53 (ubiquitin specific peptidase 53)
- XAF1 (XIAP associated factor 1)
